duodenum
Homo sapiens, Harmonizome dataset TISSUES Experimental Tissue Protein Expression Evidence Scores

The first part of the small intestine extending from the pylorus to the jejunum. (BRENDA Tissue and Enzyme Source Ontology, BTO_0000365)

Set type: tissue
Association: protein-tissue associations by integrating evidence from experimental studies
Measurement: association by data aggregation

Genes (456):
B2M, TOMM20, FABP1, FUS, RBP2, TPT1, REG1A, NPM1, ANPEP, PIGR, MT-ATP8, DEFA5, ALDOB, DEFA6, REG3A, LYZ, JCHAIN, NUCLEOLIN, ADA, AKR1C3, CHAMP1, SPINK1, CLU, PLIN2, SPINK4,
GCDH, MTTP, HADHB, HADHA, PDZD9, TM4SF20, KRT20, CAPNS1, TM4SF4, SLC25A3, RTN4, RAMAC, CD164, EPS8L3, ACTG1, ACTG2, CFL1, COX4I1, UQCRC2, UQCRC1, NDRG1, SRSF5, SRSF6, SRI, AKAP1,
MEP1A, MEP1B, LDHA, ELF3, IDH1, RPS15A, SLC26A3, SLC5A1, RPL19, BYSL, GIP, RPL41, ENAH, MALL, TRAP1, CES2, GNAS, GAPDH, EIF4G2, CD151, ABHD14A, HPGD, ZNF518B, RPL38, RPL36,
RPL34, RPL35, RPL32, ETFA, TPM1, CD74, EIF1, S100A6, LUM, RPS3A, PFDN5, CRIP1, MDM2, CD63, CD68, DNASE1, C1QB, RPL30, ATF4, BSG, FABP2, OLFM4, RPL13A, FDPS, HEXIM1,
CHGA, KSR1, C6orf58, RPLP2, RPLP1, RPLP0, RPL27A, ATP1B1, CMBL, FCGRT, CA2, PPP1R8, NDUFA8, TNFAIP1, COX6A1P2, SLC39A5, SCAF8, ALYREF, CRYL1, YWHAZ, APOA4, PCK2, GOLM1, SCP2, HSPA9,
HSPA8, HNRNPDL, RPS4X, VASP, SLC25A6, SLC25A5, RPS6, RPS5, RPS3, TSPAN8, TSPAN3, PCK1, PPM1G, PPP1CC, NUCB1, ARPC2, DDX17, HAL, COX8A, ACE2, CST3, MDK, SERPINA1, RPS2, RPS9,
MGAT4B, ATP5MC1, APLP2, TKFC, CLDN15, C1GALT1, FKBP8, GPX4, RPL10A, MYO5B, SUCLG1, ALDOA, ACTA2, MLN, RPS8, RPL29, RPL28, RPL27, RPL26, RPL23, ACSL5, TFF2, TFF3, GTF2I, CYP2C9,
SLC2A5, CPS1, FAM3B, COX6B1, CLDN7, VIM, CSDE1, ARF1, UGT2A3, ANXA13, CYP3A4, CXCL14, PEPD, MIR1244-1, CDK9, EIF4A2, RPS19, NDUFS5, EEF2, LIPF, TENT4A, COX7C, REG4, RPS13, RPS12,
RPS11, RPS17, RPS16, RPS14, RPL15, RPL10, HEBP1, PRR13, STK24, ATP5PB, PSME2, PSME1, TAGLN2, S100G, PABPC1, POLD1, GSTK1, SERBP1, CREB3L3, PCBP2, RPL11, RPL13, RPL18, SAT1, SAT2,
MYH11, PGC, NDUFC2, SF3A1, FAU, HNRNPA2B1, OAT, CYB5A, FOS, HSD17B2, PEBP1, SSR4, APOC3, PGK1, CKAP5, HNRNPK, HNRNPM, HNRNPC, HNRNPD, OAZ1, TMSB4X, TMBIM6, RPS29, KIAA0753, ZDHHC20,
MS4A8, SOD1, MUC13, COX6C, RPS24, RPS25, RPS23, RPS20, RPS21, FBP1, EEF1D, RPL8, RACK1, FTH1, S100A10, S100A14, UBL5, HSD17B11, HDAC2, LCT, NOL4L, ZC3H18, CALM1, VNN1, ADAMDEC1,
SMIM24, RPL6, RPL4, RPL5, RPL3, UGT2B17, RPL7, ITM2B, PCYT2, EDF1, CDHR2, CDHR5, PSAP, RPL37A, RPL36AL, COX5A, PHGR1, DHRS11, TUBA1B, PBLD, EEF1A1, CALR, AKR7A3, NCOA4, UBA52,
TPI1, ACTN4, SERPINB1, REG1B, TAGLN, ALPI, PECR, ATP5F1C, ENO1, GHITM, VPS28, TMC5, FTL, PLA2G2A, BACC1, CTSB, CTSD, CTSE, HNRNPL, GOLGB1, MAP7, CAMLG, XBP1, UBTF, MUC4,
COPS5, SST, AADAC, EPCAM, MAOA, SLC37A1, CYP3A5, CTSZ, CTSS, RPL7A, CDH17, SI, GSTA1, CNBP, YWHAE, RPSA2, PPIB, PPIA, PTGR1, APP, RBKS, ANXA4, RPL35A, PFN1, IL32,
GATM, RAB7A, HNRNPH1, TXN, KHK, PLS1, APOA1, CBR1, RBM8A, EIF3E, DGAT1, UQCRQ, UQCRH, BTF3, TMPRSS15, GSTP1, CAPZB, HMGB1, CHP2, EIF3K, EIF3L, SPARC, CIRBP, DBI, MYL6,
MYL9, CORO2A, ATP5MC3, ATP5MC2, ATP1A1, MYO1A, LGALS3, LGALS4, ADH4, HSP90B1, GABARAP, P4HB, CYBRD1, PRDX2, PRDX1, ALDH1A1, RHOC, RHOA, RPL37, RPL31, CNDP2, FOLH1, NDUFB1, GPA33, CYSTM1,
PRAP1, TXNIP, ATP5PF, ATP5ME, ATP5PD, ATP5PO, ME2, ATP5F1B, NHERF1, SLC40A1, KRT19, CMTM2, PDCD4, ACE, DES, MRPS22, VIL1, SRRM2, AKR1B10, H3-3A, CCL25, ATP5F1A, LMNA, KRT8, APOB,
LGALS3BP, ACADVL, KARS1, ATP5IF1, TMEM59, ATP5MF, ACTB, MT1G, GLRX, UBB, UBC, AKR1A1, DAZAP2, CLCA1, PKM, H3-4, HLA-C, DDX5, ADIRF, MGST3, GMDS, DMBT1, TMSB10, AGR2, MYL12B,
MYL12A, CANX, MME, ITLN2, ITLN1, MMUT
